Organism: Caenorhabditis elegans
Source: Gene Ontology annotations
Aspect: cellular component
Evidence codes: IDA direct assay; IEA electronic annotation

Genes annotated directly (3):
- unc-43 (Calcium/calmodulin-dependent protein kinase II association-domain domain-containing protein;Calcium/calmodulin-dependent protein kinase type II): located in, IDA PMID:15625192
- nsy-1 (Mitogen-activated protein kinase kinase kinase nsy-1;mitogen-activated protein kinase kinase kinase): located in, IDA PMID:15625192
- tir-1 (ADP-ribosyl cyclase/cyclic ADP-ribose hydrolase;NAD(+) hydrolase tir-1;Sterile alpha and TIR motif-containing protein 1): located in, IDA PMID:15625192

Genes annotated directly: located in, IEA (16):
- apd-3 (AP-3 complex subunit delta;AP-3 complex subunit delta domain-containing protein)
- arl-8 (ADP-ribosylation factor-like protein 8B)
- arp-11 (Actin-related protein 10)
- cdk-5 (Cyclin-dependent-like kinase 5)
- cdka-1 (Cyclin-dependent kinase 5 activator 1)
- cyy-1 (Cyclin-Y)
- dhc-1 (Dynein heavy chain, cytoplasmic)
- dli-1 (Dynein light intermediate chain)
- klp-20 (Kinesin-like protein klp-20)
- lis-1 (Lissencephaly-1 homolog)
- pct-1 (Cyclin-dependent kinase 17)
- syd-2 (Liprin-alpha)
- unc-104 (Kinesin-like protein unc-104)
- unc-116 (Kinesin heavy chain)
- unc-76 (MitMem_reg domain-containing protein;UNC-76)
- Y67A10A.7 (Armadillo repeat-containing domain-containing protein)

Complexes and other annotated entities (2):
- CyclinY-CDK17 complex: located in, IEA
- Cyclin-dependent protein kinase 5 holoenzyme complex: located in, IEA

GO term: axon cytoplasm
Any cytoplasm that is part of a axon.
Identifier: GO:1904115
Synonyms: axoplasm
Parent terms: is a neuron projection cytoplasm; part of axon
